cell cycle G1/S phase transition
Homo sapiens, Harmonizome dataset GO Biological Process Annotations 2025

The cell cycle process by which a cell in G1 phase commits to S phase. (Gene Ontology, GO_0044843)

Link: http://amigo.geneontology.org/amigo/term/GO:0044843
Set type: biological process
Association: gene-biological process associations from curated gene annotations
Measurement: association by literature curation

Genes (67):
SPDYA, POLE, USP29, CUL1, CCNB2, KHDRBS1, CCNF, CCND3, PLK2, CCNJL, PHF8, ACVR1B, E2F3, CUL2, CDPF1, PIM2, CCNI, CDC25A, ZNF324, CCND1, MAP3K11, CDK3, CCNI2, CCNB1, CUL3,
CCNB3, USP26, LATS1, RPS6KB1, USP37, LATS2, CCNG2, CDK1, CDKN3, CCNE2, CDK4, CDK2, HINFP, CACUL1, CUL4A, CCNJ, CDC34, CCNA2, PPP6C, CCNG1, EIF4E, RCC1, PLK3, CDK6, BCAT1,
CAMK2A, GPR132, CCNA1, CDC7, CCNO, CCND2, CUL4B, MYC, TRIM71, EIF4EBP1, GSPT1, CCNP, CDKN1B, CCNE1, CUL5, NPAT, DBF4
